Organism: Homo sapiens
Source: Enrichr library Rare Diseases GeneRIF Gene Lists
Set type: genes associated with a disease
Resource: https://www.ncbi.nlm.nih.gov/gene/about-generif

Genes (12):
MAD2L1, FOXP3, KHDC3L, RUNX1, ETV6, NLRP7, ADAM12, EGFR, TP53, ALK, MYCN, CDKN1C

Gene set: Triploidy
